GAD Gene-Disease Associations
Organism: Homo sapiens
Source: Harmonizome
Gene-disease associations curated from genetic association studies

## diabetes mellitus type ii; diabetes mellitus, type 2; insulin resistance; metabolic syndrome x; obesity; overweight
disease cluster belonging to disease group metabolic (Genetic Association Database)
Genes: ACE

## colorectal neoplasms, hereditary nonpolyposis; hereditary nonpolyposis colorectal neoplasms; neoplasms, second primary; rectal neoplasms
disease cluster belonging to disease group cancer (Genetic Association Database)
Genes: MLH1, MSH2

## intracranial thrombosis
Genes: F2

## adenocarcinoma; carcinoma, squamous cell; esophageal neoplasms;
disease cluster belonging to disease group cancer (Genetic Association Database)
Genes: PTGS2

## plasma lp (a) levels
disease cluster belonging to disease group metabolic (Genetic Association Database)
Genes: LPA

## cerebral white matter lesions
disease cluster belonging to disease group neurological (Genetic Association Database)
Genes: ACE, AGT, AGTR1, NOS3

## lung allograft fibrosis
disease cluster belonging to disease group other (Genetic Association Database)
Genes: IFNG

## carcinoma; carcinoma, squamous cell; nasopharyngeal neoplasms; squamous cell carcinoma
disease cluster belonging to disease group cancer (Genetic Association Database)
Genes: HLA-B, HLA-DRB1, TP53

## altered lipid levels
disease cluster belonging to disease group metabolic (Genetic Association Database)
Genes: APOB

## myocardial infarct; triglycerides
disease cluster belonging to disease group cardiovascular (Genetic Association Database)
Genes: APOA5, APOC3

## esophageal neoplasms; neoplasms, second primary; oesophageal neoplasm; stomach neoplasms
disease cluster belonging to disease group cancer (Genetic Association Database)
Genes: XRCC1

## acute coronary syndrome; coronary artery disease; rupture, spontaneous
disease cluster belonging to disease group cardiovascular (Genetic Association Database)
Genes: CD40

## apoplexy; cardiovascular diseases; coronary restenosis; myocardial infarction; recurrence; stroke
disease cluster belonging to disease group cardiovascular (Genetic Association Database)
Genes: ABCB1, CYP2C19

## wilms tumor
Genes: WT1

## carcinoma, squamous cell; cell transformation, neoplastic; esophageal neoplasms; oesophageal neoplasm; squamous cell carcinoma
disease cluster belonging to disease group cancer (Genetic Association Database)
Genes: CYP1A1

## cell cancer
disease cluster belonging to disease group cancer (Genetic Association Database)
Genes: NAT2

## anemia, sickle cell; lung diseases; syndrome
disease cluster belonging to disease group hematological (Genetic Association Database)
Genes: HLA-DQB1, HLA-DRB1

## bone neoplasms; sarcoma
disease cluster belonging to disease group cancer (Genetic Association Database)
Genes: WRN

## carcinomas of the thyroid gland
disease cluster belonging to disease group cancer (Genetic Association Database)
Genes: TP53

## hypercholesterolemia; obesity
disease cluster belonging to disease group metabolic (Genetic Association Database)
Genes: INSIG2

## rna expression of carboxylesterases 1 and 2.
disease cluster belonging to disease group other (Genetic Association Database)
Genes: CES2

## cerebral arteriopathy
disease cluster belonging to disease group cardiovascular (Genetic Association Database)
Genes: ACVRL1, ENG

## mmp-1 levels
disease cluster belonging to disease group normalvariation (Genetic Association Database)
Genes: MMP1

## cystic fibrosis; lung diseases
disease cluster belonging to disease group other (Genetic Association Database)
Genes: CD14, CFTR, MBL2, TGFB1

## alzheimer's disease; type 2 diabetes
disease cluster belonging to disease group metabolic (Genetic Association Database)
Genes: APOE

## treatment-related leukemia
disease cluster belonging to disease group cancer (Genetic Association Database)
Genes: CYP3A4

## anovulation; diabetes mellitus, type 2; diabetic ketoacidosis
disease cluster belonging to disease group unknown (Genetic Association Database)
Genes: NEUROG3

## pelvic organ prolapse
Abnormal descent of a pelvic organ resulting in the protrusion of the organ beyond its normal anatomical confines. (Experimental Factor Ontology, EFO_0004710)
Genes: MMP9

## chronic progressive chorea; huntington disease; insulin resistance
disease cluster belonging to disease group unknown (Genetic Association Database)
Genes: HTT

## cardiovascular diseases; coronary disease; coronary heart disease; insulin resistance; obesity
disease cluster belonging to disease group cardiovascular (Genetic Association Database)
Genes: IL6

